Organism: Xenopus laevis
Source: Alliance of Genome Resources disease annotations
Evidence codes: IEA electronic annotation

Associated genes (2):
- snca.L (synuclein alpha L homeolog): implicated via orthology, IEA based on SNCA (Hsa)
- snca.S (synuclein alpha S homeolog): implicated via orthology, IEA based on SNCA (Hsa)

Disease: Parkinson's disease 1
A late onset Parkinson's disease that has material basis in mutation in the SNCA gene, which encodes alpha-synuclein, on chromosome 4q22.1.
Identifier: DOID:0060367
Synonyms: atypical Parkinson's disease; atypical Parkinson disease; autosomal dominant Parkinson's disease; autosomal dominant Parkinson's disease 1; autosomal dominant Parkinson's disease 1, Lewy body; autosomal dominant Parkinson disease
Parent terms: is a autosomal dominant disease; is a late onset Parkinson's disease
